Organism: Homo sapiens
Source: ChEA3 tissue library, breast
Content: genes co-expressed with the factor in samples of this tissue

Co-expressed genes (300):
SLX4IP, TTLL5, LRTM1, ZNF527, UBTFL9, RIC8B, ENOX1, MINAR2, BCDIN3D, DCUN1D3, MYOG, SENP2, RNASEH2B, GPR85, RNF150, ETFBKMT, ERCC4, STK33P1, TOX4, WNT3, RP11-113I24.1, PTGIR, CCBE1, PPM1N, GABBR2,
COLEC12, TIAL1, MTHFD2P1, CNKSR2, PAK3, MYO9A, LANCL3, EFR3B, NHLRC2, STXBP4, TRIM38, ZSWIM1, CELF4, ANKS1B, PDGFA, LRRC37A, FMR1, RPGRIP1, PCNX2, ZNF280B, ZNF578, PTCH2, ZNF462, TRIM72, KIAA1210,
TTC39C, MIA2, SCUBE1, FAM76A, GSTT4, SRGAP2B, TIMM50, ACVR2B, FANK1, GRM3, SLC30A7, TTI2, RP11-43P5.1, FABP5P3, AC004945.1, RP11-324F21.1, SYT14, POU2F1, AC008914.1, ZNF70, OAZ2, WDR36, SIAE, SLC30A4, MCOLN3,
PGBD4, TNFRSF13C, BROX, CTD-2369P2.10, KLLN, PPIE, AC073055.2, FAM110B, SDC3, RNY4P13, SUZ12P1, ELAVL3, RP11-453N18.1, FOXF2, SULT1A1, GPATCH2, MICA, B3GALT1, GPALPP1, RPRD2, CPSF2, METTL25, LILRB1, NDUFA8P1, LCLAT1,
ZC3H11D, ZNF354B, ZNF506, EMX2, FAM241A, MARK2P11, RP11-395C17.1, NDP, ELOA3P, RP11-93O17.2, ATP9B, TSPAN7, PGAP1, RPGRIP1L, USP37, DIP2C-AS1, RP11-844G16.1, CDKL5, LMO3, RBPJ, SHISA9, ZNF100, NEDD4, GPLD1, FSIP2,
BMS1P2, KARS1P1, CHST5, DAW1, RP11-47I22.4, ERVW-1, WDPCP, PPIP5K2, LINC00680, AC079753.4, RP11-536C10.3, USP33, MAB21L3, MIR9-1HG, TIGD1, H3P41, PATE2, ALG11, FBXL18, DNM1P47, DISP2, ITGB3BP, RPS20P31, KIAA1328, NAV3,
REV3L, SCN9A, CYB5R4, CAPS2, ZC2HC1C, PHC3, PARP15, BLOC1S6, HMGN1P14, ZNF493, PCDHB1, ST8SIA1, SPP2, HTN3, RP11-484L7.2, BAG4, ORC4, POLR1HASP, AGO2, AC073476.1, DZIP3, NEFLP1, RICTOR, MON1B, CTA-331F8.1,
HNRNPA1P54, FAM106A, REL, DPP6, ZBTB37, FGF5, AL023806.1, MRPS23, AC110602.1, KPNA5, SHPRH, ABCC9, TOR1AIP2, NBPF3, DNAH11, STK33, ATXN3, RP11-393I23.3, PGBD2, CCDC125, RP11-700F16.2, DPF3, TMEM182, ADGRF5P1, COX6B1P7,
TFPI, PCDHA4, RSRC1, PSMD10P1, AL136097.1, PUS7L, ZNF268, AL139333.1, VPS13B, ASB3, PGM5P2, MGA, ADAM32, ARHGAP22, AC000367.1, EPB41L4A, FAM169BP, ALMS1, ISCUP1, C4orf36, CFAP69, FRK, DR1, CDC27P3, AKR1B15,
RP11-144C15.1, WDR89, RP1-274L7.4, ANKRD36BP2, RANP2, OR8B5P, TMEM212, RP11-350G24.2, CELF5, CDKL3, SELENOWP1, OPHN1, AC007326.1, ASTN2, TMEM107, B4GALNT2, L2HGDH, ZNF333, TTC34, ASAP1, ZNF780A, RPAP2, MRPL42, ZNF670-ZNF695, DDHD1,
ZNF480, AC008072.1, CCR4, HLA-DQA1, USF3, APOL4, RP11-749H20.3, KRASP1, DAAM1, RTKN2, TCF21, AC091493.1, EPPIN, AC073333.1, RP11-460E7.8, RP11-200A13.1, TPM3P9, ZNF519, EFCAB12, TPH2, ZNF652, SULT1B1, ZNF440, MBD5, SCRN3,
TEX35, SPATA7, MZB1, RPLP1P13, TRHDE, XX-CR54.1, NAPG, NUGGC, ERVFRD-1, RP11-455G16.1, C12orf76, RP11-104H15.12, TPRXL, FGF13, ZNF562, ZSCAN5A, FAM228B, HECTD4, CTB-159G17.4, FPGT-TNNI3K, CSKMT, INTS6, FFAR2, GNRHR2, ZNF429

Transcription factor: LCOR (ligand dependent nuclear receptor corepressor)
